regulation of atrial cardiac muscle cell action potential (GO:0098910)
Mus musculus, miEAA, GO Annotations indirect mature

microRNAs (29):
- mmu-miR-144-3p
- mmu-miR-149-5p
- mmu-miR-15a-5p
- mmu-miR-16-1-3p
- mmu-miR-17-5p
- mmu-miR-185-5p
- mmu-miR-1943-5p
- mmu-miR-223-3p
- mmu-miR-26a-5p
- mmu-miR-324-3p
- mmu-miR-3473a
- mmu-miR-34b-5p
- mmu-miR-425-5p
- mmu-miR-466d-5p
- mmu-miR-466f-3p
- mmu-miR-466i-5p
- mmu-miR-466k
- mmu-miR-466l-5p
- mmu-miR-466q
- mmu-miR-467f
- mmu-miR-503-3p
- mmu-miR-541-5p
- mmu-miR-669c-3p
- mmu-miR-672-3p
- mmu-miR-7212-3p
- mmu-miR-8118
- mmu-miR-882
- mmu-miR-883b-5p
- mmu-miR-9-5p
